Organism: Homo sapiens
Source: Enrichr library TISSUES Experimental 2025
Set type: genes or proteins expressed in a tissue or cell type
Resource: https://tissues.jensenlab.org/Search

Genes (1194):
A2M, AAGAB, AAK1, AARS1, ABCA10, ABCA4, ABCA8, ABCA9, ABCB7, ABHD10, ABHD14A-ACY1, ABHD16A, ABHD17A, ABLIM1, ACADSB, ACADVL, ACO2, ACOD1, ACOT9, ACSF3, ACSL4, ACTN1, ACTN2, ACTN4, ACTR1B,
ADAM15, ADAR, ADD1, ADD2, ADH5, ADIPOR1, ADM, ADORA2A, ADRB2, ADSS1, AFDN, AFG3L2, AGK, AGO1, AGO3, AGO4, AHCYL1, AHNAK, AIPL1, AKAP9, AKR1B1, ALDH1L1, ALDH1L2, ALDH5A1, ALDH6A1,
ALDH9A1, ALDOB, ALDOC, ANAPC11, ANAPC16, ANGPTL7, ANK1, ANKFY1, ANKMY2, ANXA1, ANXA2, ANXA5, ANXA6, AP1G1, AP1M1, AP1M2, AP2A1, AP2A2, AP2M1, APEX1, APH1B, APLNR, APMAP, APOA1, APOA4,
APOE, APOOL, APPL2, AQP5, AQR, ARCN1, ARHGAP1, ARHGAP45, ARHGDIA, ARL3, ARL4C, ARL5A, ARL6IP1, ARMC5, ARMC8, ARPC2, ARR3, ARVCF, ASDURF, ASMT, ASS1, ATAD3B, ATF4, ATL3, ATP1A2,
ATP1A3, ATP1A4, ATP1B1, ATP1B2, ATP2A2, ATP2A3, ATP2B1, ATP5F1A, ATP5F1B, ATP5PB, ATP6V0A2, ATP6V0A4, ATP6V0D1, ATP6V0E1, ATP6V0E2, ATP6V1B2, ATP6V1E2, ATRAID, ATXN10, ATXN7L3, AURKB, B4GALT3, BACE1, BASP1, BBS1,
BBS7, BCL2L13, BDH1, BEST1, BEX3, BEX4, BHLHE40, BHMT, BIRC5, BLCAP, BMPR2, BRCA1, BRDT, BSN, BTBD7, BTG2, BZW1, BZW2, C1QTNF5, C2CD5, C3, C4A, CA12, CA2, CACNA2D1,
CADM1, CALB1, CALHM1, CALN1, CALR, CAMK1, CAMTA2, CAND1, CANX, CAP1, CAPN10, CAPN12, CAPN2, CAPN5, CAPN7, CARNS1, CBX6, CCAR2, CCDC182, CCDC22, CCDC80, CCDC88A, CCN2, CCNB1, CCNB1IP1,
CCNB2, CCND2, CCND3, CCNI2, CCNL2, CCT3, CCT4, CCT6B, CD164, CD300LF, CDC37, CDC42BPB, CDC73, CDIP1, CEBPD, CFAP144, CFAP52, CGB7, CGNL1, CHAMP1, CHD4, CHDH, CHL1, CHRNA3, CHTF8,
CKAP4, CKB, CLDN15, CLIC3, CLIC6, CLPB, CLTC, CLU, CNDP1, CNDP2, CNOT6, CNOT6L, CNTN1, COBLL1, COCH, COG4, COG7, COL11A1, COL12A1, COL17A1, COL5A1, COL5A2, COL8A2, COMT, COPRS,
CORO1C, CORO7-PAM16, COX14, COX4I1, CPAMD8, CPB2, CPE, CPNE6, CPSF1, CPT1C, CRABP1, CRAT, CREB3L3, CREBZF, CRISPLD2, CRNKL1, CROCC, CRTAP, CRYAB, CRYBA2, CRYBB1, CS, CTBP1, CTBP2, CTDSP2,
CTPS2, CTSD, CTSK, CUL2, CWF19L1, CXCL14, CYB5R3, CYFIP1, CYTIP, DARS2, DAZAP2, DBNDD2, DBNL, DBT, DCAF1, DCAF12, DCAF5, DCC, DCT, DCTN2, DDB1, DDI1, DDIT4, DDOST, DDX17,
DDX19A, DDX23, DDX5, DDX6, DGKQ, DIS3, DMXL2, DNAAF3, DNAJA4, DNAJB4, DNAJC11, DNAJC13, DNAJC3, DNAJC7, DNM1L, DNM2, DPEP1, DPP10, DPYS, DPYSL2, DPYSL3, DPYSL4, DPYSL5, DRC7, DRP2,
DTNB, DTX4, DUSP6, DYNC1I2, DYNC1LI2, DYNC2H1, DYNC2I2, E2F3, ECHS1, ECI2, EEA1, EEF1A1, EEF1B2, EEF2, EEPD1, EGFL6, EHD1, EHD2, EHD3, EHF, EIF2A, EIF2B3, EIF2S3B, EIF3C, EIF3CL,
EIF3E, EIF3I, EIF3L, EIF4A1, EIF4A2, EIF4A3, EIF4G1, EIF4G2, EMB, EML5, EMP1, EMP2, ENG, ENO1, ENO2, ENO3, EPAS1, EPB41, EPB41L2, EPHX1, EPS15L1, ERO1A, ERP29, ESD, ESRRA,
ETFDH, ETNPPL, EXOC2, EXOC8, EXT1, EXTL3, F7, FAM107A, FAM114A2, FAM120A, FAM120AOS, FAM135B, FAM13C, FAM168B, FAM170A, FAM78B, FBXL5, FBXW5, FEN1, FGA, FGB, FGD5, FGF11, FGF3, FGG,
FHIP1A, FKBP1C, FLACC1, FLNC, FMOD, FNDC5, FNIP1, FOS, FOXF2, FSTL1, FTH1, FZD9, GADD45B, GALK1, GALNT17, GANAB, GAREM2, GART, GC, GCDH, GDI1, GFM1, GFPT1, GHDC, GIT1,
GLO1, GLUL, GLYATL1, GLYR1, GNA13, GNAT1, GNB2, GNB3, GOLT1A, GOT2, GPHN, GRHPR, GRINA, GRK7, GRPEL1, GSG1, GSN, GSR, GSTM1, GSTM2, GSTM3, GSTM5, GSTP1, GTF2I, GTF3C4,
GTF3C5, GTPBP1, H1-10, H2AC11, H2AC12, H2AC14, H2BC1, H2BC13, H2BC14, H2BC17, H2BC9, H3-5, HACD3, HACE1, HADHB, HARS1, HAUS1, HAUS4, HCN2, HCN3, HDAC1, HDGF, HEATR5B, HIC1, HIF1A,
HIP1, HKDC1, HMBS, HMCN2, HMG20B, HMGB1, HMGB2, HMMR, HNRNPA0, HNRNPA1, HNRNPA1L2, HNRNPA2B1, HNRNPK, HNRNPLL, HNRNPM, HNRNPR, HOOK1, HPGD, HS3ST1, HSD17B10, HSD17B12, HSP90AA1, HSP90AB1, HSPA1A, HSPA1B,
HSPA4L, HSPA5, HSPA8, HSPB1, HSPD1, HYOU1, IARS1, ID1, ID2, ID4, IDH3G, IER2, IFNB1, IGF1R, IGF2, IGFBP4, IGFBP6, IKZF4, IL18BP, IL1RAPL1, ILF2, IMPDH2, IMPG2, INO80B, INTS6,
IP6K2, IPO8, IQGAP2, IRAG1, IRF7, ITGA2, ITGAV, ITGBL1, ITIH3, ITM2A, ITPR2, ITPR3, JMJD1C, JPH4, JTB, KARS1, KAT5, KDM1A, KERA, KIF17, KIF18B, KIF1A, KIF23, KIF3A, KIF5A,
KIF5B, KLF2, KLHDC2, KLHL21, KLRD1, KRT1, KRT12, KRT13, KRT16, KRT17, KRT18, KRT2, KRT24, KRT25, KRT26, KRT27, KRT28, KRT3, KRT31, KRT32, KRT35, KRT36, KRT37, KRT38, KRT4,
KRT5, KRT6B, KRT6C, KRT71, KRT72, KRT74, KRT75, KRT76, KRT77, KRT78, KRT79, KRT84, KRT9, LAMB1, LAMC3, LAMTOR5, LANCL2, LAP3, LAPTM4A, LAPTM4B, LAPTM5, LARS2, LCTL, LDHA, LDHAL6B,
LDHC, LDLR, LETM1, LGALS3BP, LGSN, LHFPL6, LIM2, LMAN1, LMNB1, LMO2, LMO7, LNPEP, LOC102724023, LOC102724652, LOC112694756, LOXL2, LPCAT2, LRBA, LRFN4, LRP10, LRP11, LRP3, LRRC47, LTBP1, LTBP3,
LTBP4, LY6E, LYPD1, LZTFL1, LZTS2, MACF1, MAD2L1BP, MAMDC2, MAN2C1, MANBA, MAP1B, MAP3K13, MAP4, MAPKAPK5, MAPRE1, MAST4, MASTL, MATK, MCAM, MCCD1, MCL1, MCM6, MDH2, MED13L, MED22,
MED25, METTL26, MEX3D, MFAP3, MFN1, MGP, MICALL1, MICB, MINDY4, MKKS, MKNK2, MLLT11, MMADHC, MMP1, MMP16, MMUT, MOBP, MOGAT1, MOGS, MPP7, MPRIP, MRGPRX1, MRPL10, MRTFA, MS4A14,
MSGN1, MSH6, MSL1, MSN, MT3, MTA2, MTA3, MTAP, MTCH1, MTHFD1L, MTPAP, MX2, MXD4, MXRA8, MYCN, MYEF2, MYF5, MYF6, MYH11, MYH6, MYO1A, MYO5C, MYO6, MYOC, MYOD1,
MYOG, N4BP2, NAA15, NAA38, NAP1L1, NAPB, NAPG, NARS1, NBAS, NCAM2, NCAPH2, NCF1, NCOA4, NDUFA12, NDUFS2, NDUFV1, NECTIN4, NEURL1, NFATC3, NFE2L1, NFKB1, NFKBID, NGRN, NHERF4, NHSL3,
NID2, NIPBL, NIT2, NME2, NME8, NNT, NOMO1, NOMO2, NOMO3, NONO, NOSTRIN, NPAS2, NPM1, NPPC, NPRL3, NR1D2, NR1H2, NR4A1, NR4A2, NRIP1, NRP2, NSD1, NSG1, NSUN2, NUCB1,
NUCKS1, NUDC, NUMA1, NUP155, NUP205, NUP214, OAT, OAZ1, OAZ2, OCLN, ODR4, OIP5, OLA1, OPRPN, OTOR, OTUB1, OVOL3, OXCT2, OXR1, P2RX5, P3H3, P4HB, PABPN1L, PACSIN3, PAIP2,
PAQR6, PARK7, PARP1, PCDHB10, PCDHGA5, PCIF1, PCLO, PCMT1, PCOLCE, PCYT2, PDCD6IP, PDCD7, PDCL, PDE5A, PDE6A, PDE6C, PDE6H, PDHB, PDIA2, PDLIM7, PDS5B, PDZD8, PEA15, PEBP1, PERP,
PFAS, PFKFB1, PFKFB2, PFKFB3, PFKL, PFKM, PFKP, PGAM2, PGAP1, PGK1, PGK2, PGM2L1, PGM3, PGRMC1, PHB2, PHEX, PHIP, PI4KA, PIGP, PIK3C3, PIK3CG, PIM3, PITPNA, PITPNM2, PITPNM3,
PITX2, PJVK, PKDCC, PKIG, PKM, PLAA, PLCB1, PLCD1, PLCD3, PLEKHA7, PLG, PLK1, PLK2, PLS1, PLS3, PM20D1, PMEL, PNPLA6, PNRC1, POSTN, PP2D1, PPA1, PPIA, PPIAL4A, PPIAL4G,
PPIB, PPIC, PPID, PPP1CA, PPP1R15A, PPP2R1A, PPWD1, PRAM1, PRAME, PRDM10, PRDX1, PRDX2, PRICKLE4, PRKAA1, PRKAR1A, PROKR1, PRPF8, PSMA6, PSMA8, PSMB1, PSMB2, PSMD12, PSMD2, PSMD4, PSMD8,
PSME2, PSPC1, PTK6, PTPRG, PWWP3A, PXMP2, PYGB, PYGL, PYGM, PZP, QARS1, QDPR, R3HDM2, RAB23, RAB25, RABEP1, RACK1, RAD21L1, RALGAPA1, RAN, RANBP2, RARS1, RASA3, RBM12B, RBP3,
RCVRN, RDH10, RDH11, RDH12, REC114, REC8, RECQL, RELCH, RFPL4A, RFTN1, RGCC, RGN, RGPD2, RGPD3, RGPD4, RGPD8, RGS16, RGS2, RGS5, RHPN2, RITA1, RLBP1, RNASE7, RNASE9, RNF130,
RNF150, RNF17, RNF20, RNF40, ROM1, RPL10A, RPL13A, RPL18A, RPL4, RPL5, RPL6, RPL7, RPL7A, RPL8, RPLP0, RPN1, RPRD1B, RPS16, RPS18, RPS19, RPS2, RPS3, RPS3A, RPS5, RPS6KC1,
RPS9, RPSA, RRP12, RSF1, RSPH10B, RTCA, RTCB, RTKN, RUNX2, RUVBL2, RWDD2B, S100A5, SACK1H, SAMD12, SAMHD1, SAP18, SARM1, SARS1, SCAI, SCARB2, SCD, SCLY, SCOC, SCP2D1, SCRG1,
SCRN1, SCRN3, SDC3, SDHA, SEC31A, SEC61G, SELENBP1, SELENOK, SELENOT, SEMA5A, SEMA7A, SEPTIN1, SEPTIN2, SEPTIN7, SEPTIN8, SERF1A, SERP1, SERPINA3, SERPINC1, SERPINE1, SERPINF1, SERPINH1, SF3B2, SFRP4, SFXN1,
SFXN3, SGK1, SH2B3, SHMT1, SIX1, SIX5, SLC12A1, SLC13A3, SLC25A12, SLC25A3, SLC25A37, SLC25A39, SLC27A4, SLC27A6, SLC2A4RG, SLC35H1, SLC3A2, SLC4A10, SLC4A7, SLC9A2, SLC9A4, SLC9B2, SLMAP, SMARCC1, SMC3,
SMCHD1, SMIM14, SMOC2, SMU1, SNRNP200, SNX22, SNX32, SOCS2, SORCS2, SORL1, SOX12, SPAG5, SPATA20, SPATA6, SPATA9, SPCS2, SPINT2, SPINT4, SPSB1, SPTAN1, SPTBN1, SRCAP, SREBF1, SRPX, SRRM2,
SRSF1, SRSF7, SRSF9, SSBP4, SSR2, SSTR4, ST13, ST3GAL3, ST7L, STAMBPL1, STARD3, STK31, STK35, STX1B, STX3, STXBP1, STXBP2, SULF2, SUSD6, SYNE3, SYS1, SYT1, TAC4, TAGLN, TAGLN2,
TBC1D16, TBC1D25, TBCA, TBCD, TCIRG1, TDRD15, TEF, TERF2IP, TF, TFAM, THAP3, THOC1, THRAP3, THUMPD1, TIMM44, TIMP1, TJP2, TKT, TLN1, TLN2, TMBIM4, TMED10, TMEM130, TMEM131L, TMEM14A,
TMEM14B, TMEM167A, TMEM176A, TMEM184A, TMEM229B, TMEM240, TMEM69, TMEM95, TMEM98, TMOD2, TMSB15B, TNR, TOB1, TOMM6, TOP2A, TOP2B, TOP3A, TOPBP1, TP53BP1, TP53INP2, TPI1, TPM3, TPP2, TRAK2, TRAP1,
TRAPPC11, TRAPPC5, TRAPPC9, TRIM11, TRIM28, TRIM3, TRIM36, TRNT1, TRPC4AP, TSFM, TSPAN13, TTC23, TTC9B, TTYH2, TTYH3, TUBA1A, TUBA1B, TUBA3C, TUBA3D, TUBA3E, TUBB4B, TUBB8, TUBB8B, TUFM, TWIST2,
TWNK, TXNIP, TXNRD1, TYMS, TYRP1, U2SURP, UBA1, UBA2, UBE2J2, UBIAD1, UBLCP1, UBR5, UFL1, UGGT1, UQCRB, UQCRC1, URGCP, USP11, USP13, USP40, VARS1, VCP, VCPIP1, VDAC1, VIM,
VMA12, VPS13A, VPS13D, VPS28, VPS33A, VPS33B, VPS35, VPS50, VPS51, VSTM4, VWA5A, VWA8, WASHC5, WBP1, WDR44, WDR7, WDR82, WNK3, WNK4, WNT3A, XKR8, XPO4, XRCC6, YWHAB, YWHAE,
YWHAG, YWHAH, YWHAQ, YWHAZ, ZBTB17, ZC3H11A, ZCRB1, ZFAND5, ZFAT, ZFHX2, ZFP36L2, ZNF44, ZNF581, ZNF598, ZNF618, ZNF786, ZNHIT3, ZW10, ZZEF1

Set: SENSE ORGAN
